hsa-miR-28-5p
Homo sapiens, ENCORI (starBase), predicted sites supported by Argonaute CLIP-seq

Targets (1476):
ZNF512, LURAP1L, ENY2, ADCY6, FRS2, NDOR1, BECN1, RREB1, ACAA2, HS2ST1, SLC29A2, AMMECR1L, OTUD4, EPHA5, PDPK1, COL1A1, TMEM167A, BDKRB2, ATN1, CABLES2, IST1, PYGB, PPP4R2, RAPGEF2, MMP15,
HNRNPD, GSK3A, SLC35A4, HOXC6, IGF2BP1, PLA2G15, CCDC85C, DCAF7, WASF2, RBM14, LRRC61, SLC31A1, PELI1, VEZF1, NUP58, LTBR, ZDHHC22, RUNX3, MTCL2, VPS37B, NFE2L1, VAPB, PHPT1, JRK, CAMKK2,
HM13, ZNF296, SOX18, NREP, HYCC1, MLXIP, DDX56, KDM2A, AFF4, THBS1, PROSER1, LPL, CEMIP, VASH1, CLSTN3, NF2, SERPINB8, CENPN, RNF185, ERBB4, CTPS1, UBTD2, THUMPD1, FOXJ3, TRUB2,
MTMR3, TNPO1, CDIP1, LPGAT1, SLC44A1, PGPEP1, CELSR2, CLN8, PROCR, SUFU, TENT5A, JMJD4, MSI2, AGMAT, ATP11B, FBN2, EFCAB14, MAPK6, PNKD, NEBL, BICD2, ZNF22, RPUSD1, NSD2, CSNK1E,
ALPP, FAM107A, FOXJ2, ZBTB34, SFXN5, TNS3, TNNT2, EDA, ADAMTS9, TRIM25, TTYH3, SGPL1, BHLHE40, MIEN1, FOXN3, HLA-DRB5, FAM53C, MTMR2, CYTH2, COG8, IMPACT, PTCH1, HACE1, EFTUD2, CASKIN2,
ALKBH5, EIF6, RASGRP1, ARHGAP1, MAP2K3, NR6A1, MON2, ZNF518A, TXLNG, FBXW5, UBE3C, STX16, FRAT2, ALPL, NUDT11, TP53BP2, UBE2D2, N4BP1, ZFYVE21, ACTR1B, JAGN1, GNPNAT1, SIRAL2, CASQ2, RFC3,
FGF1, ATPAF1, CSNK2A1, HIF1AN, CD2BP2, PDLIM5, EIF4B, AKT2, PAQR4, ITIH5, FMNL3, MAFG, NCAPH2, ADAP1, CREB1, ZKSCAN1, CHERP, NHSL3, HSPBP1, IFNLR1, SEPTIN10, KIF5A, TIE1, CANT1, TMCO6,
RPS6KA3, NACC1, DNAAF5, RHPN2, FMNL2, SYVN1, KAT6A, SLC25A10, WNT10B, SLC22A9, ITGA6, ANKRD52, RAVER1, CCDC71L, CDC37, COASY, SCNN1A, MS4A1, ITPRIPL2, PRKCI, ZBTB4, GFI1, SNX27, PPP2R5C, ASPNAT,
GOLPH3L, MBTPS1, PITPNB, ACTN4, SRF, MMP14, JAM3, SUPT16H, TOMM22, GRIA4, SLC9A6, G3BP1, NRBP2, TBC1D14, SHE, IMPDH1, SMAP2, MED19, CD34, EN2, ZNRF3, CDK5R1, OSBPL3, PTAR1, SLC22A23,
WSB2, AP002748.5, BBX, CD80, QTRT2, EPM2AIP1, MIDEAS, TXNL1, MMP24, S1PR1, CDC42EP4, PTPN14, IQSEC2, IGF1R, TSPYL5, HOXC13, CTH, UPF1, RPL15, CIT, CDON, ZNF687, ST7, SCARB1, EFNB1,
PACS1, RAB3C, RBBP5, ACVR2B, CEP192, GRB2, CPLX1, PLD3, BBS10, ANKS6, RAB23, SSR2, COX5B, NUCB1, IGFBP3, ZBTB46, CLK3, ZNF740, RMND5B, ATG12, OSBP2, COP1, WAS, STK4, RAB11FIP5,
EP400, PRTG, GANAB, TFCP2, DENND3, MED1, ZMYND8, PTBP3, HACD2, LCP1, CDKN1A, ARID2, ENAH, CEP350, G3BP2, TMEM120B, SEC16A, SIN3B, SEC22C, OLR1, DNTTIP1, BSN, LDB3, MFRP, STK39,
CPSF2, EFNB3, EXOC5, ZC3HAV1L, SRPRB, PSMF1, CDC25B, CHKA, EI24, FNBP1L, CD47, FAM20B, SLC25A17, TUB, SRSF2, ZBTB43, SLC35A3, VAV2, PPP6R3, ADAR, KIF1A, CORO1C, CIAPIN1, DOCK9, BCL9L,
E2F4, UBE2I, CTDSPL, PIANP, NAA40, PTTG1IP, SOX4, DIAPH1, IGFBP1, RAB13, WNK2, ZNF609, CTNNA1, HDLBP, ITGA5, VOPP1, MORF4L1, NFYC, RASGRF2, USP22, MIGA2, SMG5, COL3A1, TAFAZZIN, HMGB2,
MAX, EIF4A1, PCGF3, KMT2A, MLLT6, GOSR2, BSCL2, ICMT, WSB1, CNEP1R1, RPP25, RNF10, BTG1, DDX54, SLC2A3, ZFPM1, APOBEC3C, TSPYL1, URGCP, IL17RE, HEG1, ABCA2, NOL4L, MTMR1, SSRP1,
MLLT11, RNF213, YKT6, CDH5, ZHX2, ALDH1A2, CDC34, POC1B-GALNT4, NOVA2, HARS1, CDC42SE1, PODXL, TNFAIP2, CLU, FLOT2, ACHE, SMAD4, SLBP, PGF, PRPS2, PDE4DIP, ADGRF5, KIF3C, FAM193B, CEBPG,
OLA1, UBE3B, AP2M1, PDK4, PRSS8, TGOLN2, LBH, GNG12, DDAH1, PRNP, BCL2L11, NCSTN, ETF1, KIAA0825, ATP11A, NUFIP2, ASB1, SQSTM1, STRN, ATCAY, RBFOX2, VANGL2, TMEM201, RNF220, SLC37A4,
CHM, DYRK1A, ATP7B, ALG8, B4GALT3, ARFGAP3, NBN, NID1, FSCN1, CUX1, CMTM4, FZD8, SNIP1, UBL4A, BLMH, MAZ, PTP4A1, FLT4, PCDH19, TSC22D1, TNRC6B, EMP1, PPME1, ARFRP1, RAP1B,
PCGF5, TTL, UBE2H, EMC10, ABHD2, HDAC1, THY1, DYNLL2, CBFB, BTG2, ADH5, TMPPE, ATXN2L, AC139530.2, SNX9, BEND3, ENGASE, PNPLA6, SUGP2, LRRC14, SH3PXD2B, CHDH, KLHL21, SNAP23, FOXP4,
MAT2A, CSRP1, DKK3, MCCC1, DCTD, INIP, INPP5D, NDST1, EMILIN2, EHD1, CASP3, BAG1, MAFF, GOLGA1, LUZP1, GATAD2A, RAB15, AFAP1, ATF7, MYO1C, RPL28, METAP2, MIGA1, RBPMS2, ATP8A1,
CALR, SRPRA, PEX2, TTLL5, SMURF2, OPHN1, APC, ADD2, RTL8A, PSME3IP1, CNPPD1, SLC25A30, MGA, TNFRSF13C, KLHDC3, TET1, PPP1R1B, UBA6, HAUS5, GRAMD1A, GFOD2, NMT1, SIK2, CEBPA, UBE2G2,
TIMP3, EFHD2, CBX2, TOB2, CKAP2, PFKL, SPAAR, SLC7A1, STK35, TCF4, ZSWIM1, RAB35, MCAM, TUBB4A, HDGF, TRPC4AP, CD48, GNA12, HADHB, CBX6, YWHAZ, CBFA2T3, KLF9, SFXN1, TBC1D5,
IGF2, CALU, AKAP13, CYTH1, LRRC59, MKLN1, TOMM34, CNIH2, CMIP, CLIP3, SRRM2, NAV1, POM121, TMEM109, SLC7A5, L3MBTL2, FANCE, CCL22, SLAMF6, MARCKSL1, RBMS2, SF3B4, C19orf25, MAU2, FAF2,
SPRY1, NFE2L2, SKI, ZMYM3, OTUD3, IPPK, HBP1, DHX40, TMEM167B, AEBP2, HOXA3, LDLRAP1, SUN1, GIT2, PPP2R5D, RTL8C, SEMA6D, AK2, CLPTM1, DPP3, DVL2, HOXA7, ATXN1, FAAP100, MLX,
PAK2, BPNT2, CLDN5, USP31, EDC3, UBXN2B, BBS1, AL135905.2, ADCY9, DERL1, ATG9A, PTPRU, RIMOC1, IGFBP2, HMG20A, RAB7A, LCMT2, VAC14, CCND3, GGCT, AC132217.2, TMPRSS2, RMP64, BSDC1, CLN6,
HUWE1, PPIE, TBC1D16, PTMS, RASSF5, TERF2IP, RETREG3, DVL1, KREMEN1, AC068946.2, JAK1, EIF3J, FANCC, SH2B3, FAF1, TMEM184B, SLC39A14, CDK18, EHF, NRF1, SLC39A13, HINFP, ALDH3A2, CD99L2, TIMM17B,
VPS4A, GAS2L1, ERO1A, OAZ2, SH3PXD2A, MAP3K20, NRIP3, EPDR1, CTDSP2, ADAT2, MSN, ADSS2, POM121C, FOXRED2, ZNF106, CCDC88C, YAP1, NOL11, PSENEN, AMER2, CPD, TFRC, BCAM, LAMP2, MAP1A,
RPS6KA2, SEPTIN6, NUP210, ARCN1, UBAC1, ZC3H7B, SON, CERK, EXO5, EDA2R, PCDH1, CMTR1, SLC35E1, SHANK2, NAAA, SNRPN, KLC2, CIAO2B, PPM1F, RAC2, PIGC, OAS2, S100A10, TRIM59, MAPK8IP1,
USF3, PRRC1, ADAM19, PEDS1-UBE2V1, GTPBP1, EIF2AK1, ITGB3, GPC1, EEIG1, EGFR, SCAMP3, PIP4K2B, HMGCR, GIT1, SNX11, PEAK1, EIF4EBP2, SLC2A1, CCSAP, EDARADD, ZNF622, PREPL, LPIN2, ZMIZ2, DDX28,
PRKDC, FBXL18, PTP4A2, BBC3, VGLL4, AMPD2, RPUSD3, S100A14, ARPP19, ADAM9, ATP9A, DPP4, VPS26C, DCHS1, PTPRS, NUAK1, YARS1, REXO1, PPP2R1B, FAM168B, CARHSP1, PRKAA1, FGFR1, TLCD3A, MYH7,
SMIM14, RAPGEF5, CNKSR3, DNAJC3, SAMD8, TMEM138, AGAP3, MPZL3, ABL1, RXRA, TLE3, ADGRL1, ACP1, RETREG2, SDC1, ARF6, TAGAP, DNMT3A, JMJD1C, HAPSTR1, TM9SF4, SUV39H1, SMARCC2, EXTL3, MXD4,
NCAPD3, NECTIN1, PKNOX1, ZNF721, KCNC4, LASP1, CCDC12, CDCA7L, TNS1, SCN5A, SMC1A, KRI1, IQGAP1, SELENOF, KCTD5, PRCC, CHST3, TPRG1L, CRB2, BCL2L13, GLCCI1, LONRF2, CLNS1A, RAB4B-EGLN2, PRMT5,
FLNB, SLC25A29, SGTA, PSMB2, AP5M1, GLS, PLBD2, CDX2, PPP1R14C, PISD, DNTTIP2, INF2, CHLSN, TXNDC5, IRF2BPL, BLOC1S5-TXNDC5, LAPTM5, ERGIC1, NSD3, SUSD6, SLC45A4, LDHA, ATP6V0E1, PPP5C, KLHL36,
PLOD2, SLC1A2, ABCG1, OTUB1, RER1, TEAD1, MAP3K7, MAP1B, MICALL1, ARSJ, TYRO3, FARSA, SEC23IP, GPRC5A, CHMP1A, ARIH1, MBP, RARG, TENT5C, SREBF1, APOA2, BAHD1, SYTL2, RGS4, METTL16,
SERPINE1, CCDC50, DENND5B, CELSR1, BIRC5, NCLN, CLDN1, KIAA1191, ARL6IP6, MGAT1, NIBAN2, TP53INP1, ERG28, RAI14, PABPN1, QPRT, ARHGAP5, PICK1, RIMS4, MEST, PLCG1, CALHM2, NUP43, RC3H1, MEF2C,
CHRAC1, TRIM41, PTEN, PTBP1, LIMK2, CASC3, CUL4B, ABL2, ACSL6, ARF5, UBFD1, GIGYF1, ERF, KDM5C, PKDCC, YWHAH, FKBP10, KXD1, TRIM65, S100A16, CMTM3, TNRC6A, YWHAQ, SPTAN1, TEF,
TRIB1, TGFBR1, SHISA5, OTULIN, EVC, CEP170B, PRKAB1, PAPPA, AAK1, PPP4R3B, HIF1A, ATP1B2, MBD3, PBRM1, SLC75A1, TEX261, HOXC10, NAP1L1, MANF, ZC3H4, EAF1, AMMECR1, KPNB1, WDFY3, CAMTA2,
KIF1B, CMTM7, S100A4, GORASP2, POLR1F, P3H3, FOXF1, PTBP2, ZFP91, PDF, TBC1D2B, ZNF391, CA13, HMGA1, LETM1, ZBTB7B, NCBP3, CSRNP1, GATD1, KRT8, THSD4, NABP1, HHIPL1, ACP2, NIPA1,
SLC9A1, CD2AP, DTD2, CSDE1, RPS28, MOBP, BTLA, IVD, RAPGEF1, MAD2L1, OCRL, LYPD3, SESTD1, DCAKD, QKI, PTPRF, NOTCH1, IDH3G, GRB10, SRCIN1, GGA3, PHETA1, IDI1, HNRNPC, TBCC,
CLMB, HIPK1, CAMK2N1, GABRE, POLDIP3, MARCHF5, KHNYN, NPLOC4, CINP, SYNGR1, TGFBR2, BRPF3, PMEPA1, PFKM, IGF2BP3, STOM, BRD4, STARD10, AMOTL2, WNK1, MTERF4, TAGLN2, REPS1, MRFAP1, BAIAP2L1,
GLYR1, ARMC6, TMEM258, ACAT1, NANOS1, ATAD2B, JKAMP, STX6, ZNF217, PIK3C2A, TBC1D13, KDM5B, HDAC3, VAMP2, RAPGEFL1, MARCHF8, TMEM127, DDX5, CCDC6, FAM222B, ROCK2, C1orf226, NIPA2, AP2B1, PHLDA1,
PFKFB4, CREB3, BCL2L1, FOXD1, SMG7, SZRD1, DCAF10, PAFAH1B2, AP001267.5, FHIP2A, PHTF2, IPO8, PPP1R14B, CCL7, APMAP, AC124312.1, NR4A3, SLC2A8, OTUD7B, LMBR1, SIRT7, ATG16L1, GALNT2, VAMP3, ATP6V0D1,
RAP1GAP2, TMBIM6, FLT1, FOXK1, TPPP, ZNF664, ATRX, ESPL1, SPOCK2, ACVR2A, SDR39U1, HIC2, VAT1L, ATXN1L, CRIM1, NCK2, CNTFR, CCND2, TPI1, PSMD3, ATP2B4, PHACTR2, ATP6V1A, COL6A2, CAND1,
HOXB9, BICD1, CBX5, USP9X, CREB3L2, PMAIP1, SMUG1, RTL10, ARNT2, CDCP1, NKIRAS2, LRATD1, IARS1, YPEL2, PHF6, PELI2, CD276, STRN4, EHD2, MGLL, ZNF74, HMGCS1, PSME3, PEG10, UBE2R2,
AGO1, HIPK2, PKN2, ZXDC, RPL13A, ABAT, NXF1, ZNF512B, ARHGAP17, DDX21, MESD, ZNF496, ENTPD2, DPYSL2, GON4L, FRMD4B, PPP1R3B, ZNF12, PDE2A, RCN2, HOXC8, ARID1B, POGK, C18orf54, TRAM2,
CCDC25, DEDD, SERBP1, PIK3R1, AP1G1, TRIM23, FAM53B, GOSR1, MED22, TAOK2, PTPA, DLL4, ADGRG1, RBM6, TMEM132A, RERE, TXLNA, GALNT4, SEMA7A, PABPC3, PHC3, NFAT5, NFIX, RNF43, CHP1,
SETDB1, SEPTIN9, CHD3, ARL2, AGFG2, ZNF710, HMGA2, IPO9, AC093323.1, C1QTNF5, WIPF2, ORC6, FOXO1, COL6A1, YIPF6, SIN3A, DNAJA3, PCDHB9, OLFM1, SEMA4C, PLXNA2, RC3H2, TBCB, PKIG, MFN2,
TMEM59, ID1, ERC1, FREM2, EIF4H, IRF4, ANGEL2, SLC6A1, HK2, MAPK1, NFIA, CENPV, MECP2, FCHSD2, UBE2Z, GAS1, C2CD3, AAGAB, FLCN, FZD1, REXO2, RDX, PRKAR2A, SMIM3, COMT,
PDLIM7, DUSP3, FAM193A, APLN, MORF4L2, SRSF1, RHOG, ARHGAP44, AC011511.4, RAB29, ORMDL3, CD59, SMARCD1, NCOA4, L2HGDH, AP3M1, E2F2, NLGN2, UBE2E3, SYT7, CCDC117, CALD1, MLEC, RNF150, SPON2,
HECA, WDR4, LIFR, NNT, SESN2, THRA, C1RL, DLC1, MAML1, SNAPC4, GRK6, R3HDM4, APPBP2, TMEM106C, TAGLN, CTSZ, CENPF, MAPRE1, NDEL1, SLC67A2, ABCC5, GRK2, APLP2, RNF38, AXIN2,
RNF34, EMC4, BLOC1S3, PRLR, LPCAT1, SESN3, SYNPO, SV2A, NCAM1, RGL1, GTF3C4, GDA, NAPA, NUDCD3, BCL7A, PIGO, SMC3, LARP4, MBTPS2, NRAS, DLG5, RSAD1, RAB8B, MCM2, MCC,
CBL, LPAR3, BCL2L2-PABPN1, CBLB, HNRNPK, RHOT2, SEPTIN11, PITPNA, PTPN3, ZFHX3, ZNF623, SDC4, COPRS, CAMK2G, IP6K1, CAVIN1, FOXK2, KLF7, STK24, QRICH1, SPINT2, RNF217, DDA1, FAM91A1, C6orf89,
ARF3, SUSD1, SECISBP2, PRR14L, RRM2, RAB36, APEX2, LNPEP, JADE3, PMF1-BGLAP, STC2, MSL2, FAM217B, MATCAP1, PPIL2, GRIN3A, CAV1, SRSF5, RELA, STX1B, PIK3R3, CASP2, PITPNM2, ANK3, QSOX1,
LDOC1, TSPAN7, SERINC3, CPNE1, MEF2D, ITGB8, UNG, TRAPPC10, AC015813.2, SORT1, TGM2, WASF3, BAZ2A, DDIT4, DNAJC7, SLC12A6, AMER1, CD44, CIC, GLIS3, UNKL, NFASC, UNK, TOR4A, DTX3L,
RCC1, WDFY1, PTPRJ, SPATA33, TMBIM1, IP6K2, ENSA, MEN1, UQCR11, PPIF, GLCE, URB2, TP53INP2, PXDN, MAP1LC3A, SMCR8, ODF2, LSM14B, ADCY2, YPEL3, ABI2, MKRN1, LYVE1, ASCC3, TMEM107,
AHNAK, MRM2, BAZ1B, STIMATE, CHD5, IMP3, SHANK3, SLC6A6, RYBP, PCSK9, SEC61A1, CTTN, SERF2, LDB1, TPM3, H3-3B, FAM234A, PFDN1, SLC38A2, ATP2B1, KDM4A, LMNA, SLC25A22, IBA57, PPP6C,
SMG6, UBE2V1, RAB14, ATG101, TRIM37, HNRNPUL2-BSCL2, RHBDD2, PMF1, ROBO4, GAS6, OAS3, HYOU1, NAT14, BLTP3A, USP12, ZNF714, TFG, WAC, RCC2, MPZL2, EDEM1, CPSF7, SNUPN, PTGFRN, KIAA0232,
CYB561D1, PXN, DAZAP1, FSTL3, AK4, CHST14, RTL8B, GET4, NXPH4, PLEKHG5, PIP4K2C, YES1, PSAP, C9orf78, MCM5, MMS22L, SIGIRR, CACFD1, AC026464.6, INTS15, KCNT2, TNFRSF12A, SEH1L, KIF3B, HOXB2,
EGLN2, GPATCH4, SYNJ1, TSPYL4, CARD10, AC069288.1, PPM1G, CROT, TMUB1, AL049844.1, BRD3, RPL37A, CXCL12, CBLN2, EGR3, MAFK, THG1L, TAF5L, GSK3B, SLC38A1, GGA2, RCE1, ZBTB7A, MAFB, WDR37,
DRG2
